Set: positive regulation of fatty acid metabolic process (GO:0045923)
Species: Caenorhabditis elegans
Database: WormEnrichr library GO Biological Process AutoRIF Predicted zscore
Set type: genes predicted for the term from their co-expression with genes already linked to it

Genes (200):
fat-2 let-23 ttr-5 lpin-1 F54F7.2 tre-3 nhr-27 ampd-1 pitr-1 drh-2 F25E5.8 nhr-5 C38C3.4 tps-1 scav-2 fbxl-1 K09F6.6 F11A5.9 catp-7 sulp-2 nhr-76 clh-3 cyld-1 Y40C5A.4 frm-10
mak-1 lgmn-1 ptr-8 tbh-1 mfsc-1 acer-1 T19D12.2 C06B3.6 pmt-1 H10D12.2 M02D8.5 cyp-34A9 F25E5.5 hpo-15 txt-19 Y4C6B.3 Y4C6B.2 F45D3.4 C44H9.5 ppm-2 slc-17.6 ttm-2 gem-1 F46G10.2 Y51A2D.13
sma-10 ptr-13 crim-1 ubc-8 saeg-1 frm-4 osm-11 ccg-1 nceh-1 tbb-6 F18G5.6 W09D10.4 hsp-43 nhx-4 Y73B6BL.31 kgb-2 T01E8.1 F21C10.10 srj-14 pyc-1 prk-1 aagr-1 aakg-4 btb-21 F28C1.3
acs-11 sqr-1 clec-1 ugt-41 ZC443.3 tpra-1 nhr-110 math-3 F42G2.5 F31F7.1 ZK418.7 C10A4.10 nhr-88 psd-1 Y60A3A.8 K02D10.1 cyp-32A1 mfsd-8.1 scpl-1 brp-1 acs-19 rabx-5 faah-2 Y105C5A.8 F56H9.2
azin-1 clh-1 R10E8.8 B0546.3 C05D12.2 C32F10.4 F26A3.4 M28.10 D2030.2 F40H3.1 fat-5 K03A11.5 glc-1 slc-17.4 fshr-1 hil-1 C50D2.7 M01H9.3 tps-2 pod-2 cyp-33C7 cyp-34A5 ptr-24 ipla-1 R09B5.11
hlh-11 Y53H1B.2 mnk-1 T27F6.8 str-176 gon-2 ipla-7 F21A3.11 cest-26 B0403.3 T19D12.6 pde-2 F36F2.2 ZK1290.13 fat-4 aakg-1 nhr-14 B0303.11 C08F11.13 pgp-11 dhs-2 kola-5 unk-1 rskn-2 mboa-2
F40F8.5 W01A11.1 Y47G6A.5 srlf-7 zmp-4 B0462.5 mop-25.1 acs-17 skn-1 acy-4 vps-32.1 ttr-25 nhr-126 tbc-14 F40A3.1 R31.2 klf-1 camt-1 clp-4 W03D2.6 ztf-17 smf-3 spl-3 R11F4.1 nhr-130
sod-4 F42G2.2 Y70G10A.3 F37C4.5 T22B7.7 mfb-1 spp-10 ZK1055.6 F47B8.2 bre-3 acl-12 zipt-2.1 mab-31 Y32B12C.5 adah-1 Y71G10AR.4 clc-25 ncr-1 swt-1 F32B5.6 egl-4 ttr-51 fat-6 T03E6.8 math-27
